# protein-containing complex stabilizing activity

Organism: Arabidopsis thaliana
Source: Gene Ontology annotations
Aspect: molecular function
Evidence codes: IBA biological aspect of ancestor

A molecular function that involves direct binding to one of the subunits of a protein-containing complex, thus preventing an interaction with a factor that would promote dissociation of the complex.

Genes annotated directly (1):
- AT2G34050 (ATP synthase F1 complex assembly factor): enables, IBA

Identifier: GO:0140777
Parent terms: is a molecular_function
